Set: cardiovascular system development
Species: Danio rerio
Database: FishEnrichr library Phenotype GeneRIF Predicted zscore
Set type: genes predicted for the term from their co-expression with genes already linked to it

Genes (101):
zeb1b, tgfb2, myo1cb, macf1a, wt1b, trpv4, crip2, piezo1, gas6, gna12a, col18a1a, cdon, cav1, gata6, gapdh, bmp10, myo1ea, lrp5, gata4, nppb, cdh5, add3a, fbn3, dusp6, rock2a,
cdh2, myh10, unc45b, ednraa, vclb, popdc2, plod1a, hspb11, gata5, styxl2, mvp, kdr, cmlc1, itga5, ptch2, mmp15b, mustn1b, cemip2, amotl2a, itgb1a, creb3l2, mcamb, trim63a, jdp2b, pdgfra,
heg1, efemp2a, acvrl1, kcnh6a, jam3b, tgfb3, smyd1b, tbx20, dtnba, tnnt2a, rnf207b, ltbp3, greb1, il6st, fgf3, ephb4b, ppp2r3a, tbx5a, lamb1a, notch1b, frem1b, mef2ca, kdm6ba, actc2, smad1,
hmcn2, foxc1b, adgra2, lrrc39, gli2a, spry4, lama1, rbm24a, pgk1, hspb7, vgll4b, socs3a, yap1, aqp8a.1, kank2, gli2b, igf2bp1, avpr1aa, angptl2b, mylk3, gpib, flncb, lama5, nkx2-5, myo18ab,
msrb3
